regulation of bone mineralization
Xenopus tropicalis, Gene Ontology annotations

Any process that modulates the frequency, rate or extent of bone mineralization.

Identifier: GO:0030500
Parent terms: is a regulation of ossification; is a regulation of biomineral tissue development
Regulates: regulates bone mineralization
Child terms with annotated genes: positive regulation of bone mineralization (1); negative regulation of bone mineralization (3)
Aspect: biological process
Evidence codes: IBA biological aspect of ancestor; IEA electronic annotation

Genes annotated directly (4):
- bglap (bone gamma-carboxyglutamate protein): acts upstream of or within, IEA
- enpp1 (ectonucleotide pyrophosphatase/phosphodiesterase 1): involved in, IBA
- mgp (matrix Gla protein): acts upstream of or within, IEA
- ecm1 (extracellular matrix protein 1): involved in, IBA

Further genes annotated to more specific terms (4):
- rflnb (refilin B)
- ahsg (alpha-2-HS-glycoprotein)
- rflna (refilin A)
- tmem119 (transmembrane protein 119)
